negative regulation of nitric oxide-cGMP mediated signal transduction
Canis lupus familiaris, Gene Ontology annotations

Any process that decreases the rate, frequency or extent of nitric oxide-cGMP mediated signal transduction.

Identifier: GO:0141151
Parent terms: is a regulation of nitric oxide-cGMP mediated signal transduction; is a negative regulation of intracellular signal transduction
Regulates: negatively regulates nitric oxide-cGMP-mediated signaling
Aspect: biological process
Evidence codes: IEA electronic annotation

Genes annotated directly (1):
- THBS1 (thrombospondin 1): involved in, IEA
